Follicle cells, Ovary
Drosophila melanogaster, singleCellBase

Papers: A Progressive Somatic Cell Niche Regulates Germline Cyst Differentiation in the Drosophila Ovary | Multiple Niche Compartments Orchestrate Stepwise Germline Stem Cell Progeny Differentiation
Tissue: Ovary

Markers, PMID 33340458 (2):
- ct (cut)
- Fas3 (Fasciclin 3)

Markers, PMID 33357404 (2):
- phantom
- Fas3 (Fasciclin 3)
